Organism: Homo sapiens
Source: GeneSigDB
Tissue: Sarcoma
Study organism: Human
Platform: affy_U133A
Source paper: PMID 15489886, TableS1a1

Genes (354):
SLC20A1, GAS2L1, SLCO4A1, H2AC6, CRYBG1, FAM8A1, PPID, LPXN, SLC6A15, EDN1, AMPD3, PODXL, TGM2, GMFG, ANGPT2, SVIL, LRRC15, SERPINB2, HPCAL1, RBP1, CXCL5, ADGRE2, KCTD13, CST1, DPP4,
GM2A, HDAC9, SLC26A2, EHF, SERPINB8, SEMA3C, UBE2H, ZNF394, POSTN, THBD, HSD11B1, MXI1, LYPLA1, MOAP1, ENC1, PTPRO, SLC14A1, SP100, TANK, PLEKHB2, CST2, MTF1, PROCR, CPM, SAV1,
SQLE, H2BC8, NAB1, DHCR24, MRPS12, LAPTM5, PHKA1, TNFRSF10B, TRIB3, SQSTM1, RAC2, PTGS2, CXCL2, NRG1, GLS, KCNN2, NSDHL, IGFBP5, RNASET2, BMP2K, ANTXR1, FBXL14, EREG, EPN2, DUSP3,
NEDD4L, PTPN12, MMP3, ATP6V1B2, ALAS1, LPIN1, ANK3, SERPINB3, CXADR, CCR1, KCNJ2, COX11, BPGM, POLR1C, CYP51A1, CD58, SEMA6D, KIF3A, SC5D, PDZK1, ALDH8A1, CRLF3, PHLDA1, IL1A, CD69,
RNF128, FAH, CCL20, ARHGDIB, GRN, TAF13, IL13RA2, CST3, MAPK13, OSMR, H2BC12, PLEK2, INHBA, GLRX, CYP26B1, BMP2, DKK2, C1GALT1, IL1B, PRSS3, DOCK9, SLC35F2, H4C8, TNFRSF10D, SPP1,
CHST11, ACP6, MYO1D, H2BC4, GNS, NEU1, CHRNA1, PIGB, CDKN2B, SQOR, AREG, HS2ST1, DIO2, RAB22A, CXCL6, SERPINA1, KCNJ15, NEFL, CPE, BNIP3L, STAT4, FDFT1, RHBDF1, ATP6V1A, SLC5A3,
IL6, PSAP, MMP12, RALA, H3C4, ITGB5, BTN2A2, ZNF557, CDCP1, STXBP1, H2BC21, RUNX1, SLC9A1, PTPRE, H2AC25, UXS1, KCTD12, HK2, ACP3, LAMB4, APLP1, HCLS1, PCNX1, CDKN2A, CLDN1,
H2BC14, ESM1, F2RL1, CHST5, MME, EGR3, LIF, CTAG2, MKLN1, PELI1, HRAS, MAP1LC3B, MYC, HMGCS1, FKBP1A, TNIP1, CTSK, COLEC10, MAD2L1BP, ARHGAP6, LGALS8, GALNT4, CXCR4, PCDH9, PFDN2,
EGLN1, SGCG, ZNF432, NUMB, TRIB1, RGS5, AP1G1, LAMC2, CHST2, NFKBIE, L1CAM, CSF2, RAB3A, SERPIND1, SPRY2, CTSB, SLC31A2, FGF2, CA12, DOCK4, IQGAP2, DUSP4, IDI1, MMP14, CLGN,
PDE4B, SH3BGR, GAL, SRPX, ALDH3A2, DHX32, SP140, TM6SF1, TUSC2, PPBP, CYP1A1, PRF1, QPRT, H2AC8, AGTR1, MAFF, GFPT2, TNFSF15, CORO2B, EPB41L1, G0S2, ATP6V1C1, VNN1, CYP3A5, ACSL5,
YES1, DHCR7, CSTA, FLRT3, TFAP2C, MCL1, RAB36, NDP, SNCA, TNFAIP3, CYP3A43, OTUB2, SCARB1, JUP, BEX1, ANGPTL4, DCBLD2, CYP3A7, NDST2, IDS, SAA1, RAB29, IVL, QPCT, LNPEP,
OGFRL1, H2BC6, ICAM1, DUSP6, RNMT, SLC2A6, PDLIM4, PLK2, BIRC3, HIPK3, MSMO1, MYOZ2, IER3, RRAD, SHC1, ARHGAP25, SOD2, PRSS2, H2BC5, KYNU, CES1, NFE2L3, SCO2, HMGCR, MMP1,
PTX3, MKNK2, CXCL3, RRN3, GCH1, PLK3, APOD, CASP8, NCDN, CTSS, TFPI2, NFYA, TIMM10B, BID, SLC43A3, CACNA2D3, BLZF1, STK4, SLC16A6, NR4A3, FLT1, SPRED2, USP12, SERPINI1, ZNF354A,
CXCL8, PVR, SLC25A20, GABRA2, PLD1, CD44, PI3, COL10A1, DUSP5, DDX10, GDF15, CDKN1A, TSGA10, CAMK1G, SNPH, IFI30, CCL3, IL1RAPL1, STC1, EXOSC4, PXN, CXCL10, CSF3, ZNF226, NRIP3,
ANPEP, HSPA4, SERPINB7, BCL2L1

Signature: Sarcoma_Mason04_402genes
Supplemental Table1. Gene expression changes in R6 as compared to V6; with fold increase
